# modified amino acid binding

Organism: Homo sapiens
Source: Gene Ontology annotations
Aspect: molecular function
Evidence codes: IDA direct assay

Binding to a modified amino acid.

Genes annotated directly (6):
- MMUT (methylmalonyl-CoA mutase): enables, IDA PMID:20031578
- MTHFR (methylenetetrahydrofolate reductase): enables, IDA PMID:20031578
- CBS (cystathionine beta-synthase): enables, IDA PMID:20031578
- NOX4 (NADPH oxidase 4): enables, IDA PMID:20031578
- DPEP1 (dipeptidase 1): enables, IDA PMID:20031578
- CPS1 (carbamoyl-phosphate synthase 1): enables, IDA PMID:20031578

Further genes annotated to more specific terms (83):
- ADGRB1 (adhesion G protein-coupled receptor B1)
- ADGRG1 (adhesion G protein-coupled receptor G1)
- ANXA1 (annexin A1)
- ANXA10 (annexin A10)
- ANXA11 (annexin A11)
- ANXA13 (annexin A13)
- ANXA2 (annexin A2)
- ANXA2P2 (annexin A2 pseudogene 2)
- ANXA3 (annexin A3)
- ANXA4 (annexin A4)
- ANXA5 (annexin A5)
- ANXA6 (annexin A6)
- ANXA7 (annexin A7)
- ANXA8 (annexin A8)
- ANXA8L1 (annexin A8 like 1)
- ANXA9 (annexin A9)
- APPL1 (adaptor protein, phosphotyrosine interacting with PH domain and leucine zipper 1)
- APPL2 (adaptor protein, phosphotyrosine interacting with PH domain and leucine zipper 2)
- AXL (AXL receptor tyrosine kinase)
- C1QA (complement C1q A chain)
- C1QB (complement C1q B chain)
- C1QC (complement C1q C chain)
- CAVIN2 (caveolae associated protein 2)
- CD300A (CD300a molecule)
- CD300LF (CD300 molecule like family member f)
- CPNE1 (copine 1)
- CPNE6 (copine 6)
- DHFR (dihydrofolate reductase)
- FASN (fatty acid synthase)
- FCHO2 (FCH and mu domain containing endocytic adaptor 2)
- FOLR1 (folate receptor alpha)
- FOLR2 (folate receptor beta)
- FOLR3 (folate receptor gamma)
- FTCD (formimidoyltransferase cyclodeaminase)
- FTCDNL1 (formiminotransferase cyclodeaminase N-terminal like)
- GAP43 (growth associated protein 43)
- GAS6 (growth arrest specific 6)
- GPR143 (G protein-coupled receptor 143)
- GRAMD1B (GRAM domain containing 1B)
- GSDMA (gasdermin A)
- GSDMB (gasdermin B)
- GSDMC (gasdermin C)
- GSDMD (gasdermin D)
- GSS (glutathione synthetase)
- GSTM1 (glutathione S-transferase mu 1)
- GSTM2 (glutathione S-transferase mu 2)
- GSTM3 (glutathione S-transferase mu 3)
- GSTM4 (glutathione S-transferase mu 4)
- HAVCR1 (hepatitis A virus cellular receptor 1)
- HMGB1 (high mobility group box 1)
- JPH2 (junctophilin 2)
- LANCL1 (LanC like glutathione S-transferase 1)
- MARK1 (microtubule affinity regulating kinase 1)
- MFGE8 (milk fat globule EGF and factor V/VIII domain containing)
- MGST2 (microsomal glutathione S-transferase 2)
- MMACHC (metabolism of cobalamin associated C)
- MME (membrane metalloendopeptidase)
- MTHFS (methenyltetrahydrofolate synthetase)
- OSBPL10 (oxysterol binding protein like 10)
- OSBPL5 (oxysterol binding protein like 5)
- OSBPL8 (oxysterol binding protein like 8)
- PLEKHN1 (pleckstrin homology domain containing N1)
- PTGES (prostaglandin E synthase)
- PTGES2 (prostaglandin E synthase 2)
- RPE65 (retinoid isomerohydrolase RPE65)
- RS1 (retinoschisin 1)
- SCARB1 (scavenger receptor class B member 1)
- SCARB2 (scavenger receptor class B member 2)
- SCIN (scinderin)
- SLC19A1 (solute carrier family 19 member 1)
- SMPD3 (sphingomyelin phosphodiesterase 3)
- SYT1 (synaptotagmin 1)
- SYT10 (synaptotagmin 10)
- SYT5 (synaptotagmin 5)
- SYT9 (synaptotagmin 9)
- SYTL2 (synaptotagmin like 2)
- THBS1 (thrombospondin 1)
- TIMD4 (T cell immunoglobulin and mucin domain containing 4)
- TLN1 (talin 1)
- TREM2 (triggering receptor expressed on myeloid cells 2)
- TRIM72 (tripartite motif containing 72)
- TYMS (thymidylate synthetase)
- UROS (uroporphyrinogen III synthase)

Identifier: GO:0072341
Synonyms: amino acid derivative binding
Parent terms: is a binding
Child terms with annotated genes: phosphatidylserine binding (61); folic acid binding (10); phosphopantetheine binding (1); glutathione binding (10); L-DOPA binding (1)
